Gene list: epitope
Species: Homo sapiens
Database: Harmonizome dataset GeneRIF Biological Term Annotations
Set type: biological term
Association: gene-biological term associations from literature-supported statements describing functions of genes
Measurement: association by literature curation

Genes (219):
CD9, IFNGR1, FCGR3A, FTO, FLT3, KIR3DS1, EIF4E, APOE, TRIM21, VEGFD, EMD, DNAJC2, KRT18, B3GAT1, HLA-DPB1, SPINT2, SPATA2, PNPLA2, CGB3, TYR, PPP1R14C, TF, MAGEA3, MGC16025, GPI,
SI, HLA-E, SSX2, INSR, PSMB8, YAP1, PTHLH, CTSG, MUC1, CHST1, DSCAM, CYP2D6, PADI4, KIR2DL3, PLAU, TAP2, GH1, PDCD1, C1QB, FN1, SELPLG, COL4A3, APOH, CXCL8, SPP1,
CFP, VDAC1, MBP, SOST, ITGAM, PROM1, CXCR1, ICAM2, B3GAT2, MKI67, PRTN3, MDM2, BIRC5, SLC22A4, MAP2, PLD1, SLC30A8, MCAM, ITGB1, WT1, CD209, FOXE3, XAGE1B, CTAG2, S100B,
ERBB2, G6PC2, DLAT, EGFR, CD1D, LMNB1, GOLGA3, C1QBP, IGHV1-69, MOG, TPO, SERPINE1, ATP1B3, DSG3, EIF4G1, VWF, DCN, PTPRC, CTAG1B, LMNA, ANPEP, OXTR, MAZ, ADA, RPSA,
TERT, HTR2A, DSG1, CIITA, NGLY1, TG, TGM2, MBL2, BAX, HLA-DRB4, SH3GLB2, DCT, GNPTAB, IFI30, THBD, SEC22A, HAVCR2, ART4, ABCA1, IGKV2-26, IGF1, FCGBP, HLA-A, NOTCH3, CSF3,
HMGB1, FCGR3B, HTT, MMP1, SNCA, TAP1, RPS4Y1, KIR3DL1, CD4, IL17A, MCL1, PTPRN, MT3, SYCP1, SLC12A2, GZMB, IDH1, CRYAB, DPP4, TFRC, C1QA, MAPT, CYP17A1, KLRB1, LY6K,
CD6, MME, PTPN22, TNFRSF10B, SORT1, ARID4B, MAGEC2, APP, GAD2, F2, COL17A1, HSPA5, ACTB, KIR2DL2, MMP3, LRP4, SPN, CXCR4, LILRB1, POSTN, IL4R, RGR, CENPA, GSTM1, TSHR,
NFKB1, PF4, MUSK, TP53, ERRFI1, AQP4, MS4A1, SMC3, GDF15, CXCR2, TPBG, CD40, TTK, HLA-B, CHRM2, F8, MUC2, C5AR1, PLAC1, CSF2, MLANA, ERAP1, IL10, C1QC, NECTIN1,
GYPA, MCHR1, IGF2BP3, PDC, NUDCD1, MAGEA4, ADAMTS13, ITGB3, BCL2, SATB1, HLA-DQB1, PLA2R1, CCL2, PPIA, IGES, HLA-DMB, MUC4, HLA-DRB1, RHD
